Organism: Homo sapiens
Source: Harmonizome dataset HMDB Metabolites of Enzymes
Set type: metabolite
Association: protein-metabolite associations by manual literature curation
Measurement: association by literature curation

Genes (80):
ACAP1, ASAP1, ATP10A, ATP10B, ATP10D, ATP11A, ATP11B, ATP11C, ATP8A1, ATP8A2, ATP8B1, ATP8B2, ATP8B3, ATP8B4, ATP9A, CAVIN2, INPP5D, INPPL1, PIGA, PIGB, PIGC, PIGF, PIGG, PIGH, PIGL,
PIGM, PIGN, PIGO, PIGQ, PIGS, PIGT, PIGU, PIGV, PIGW, PIGX, PIGY, PIGZ, PIK3C3, PIK3CA, PIK3CB, PIK3CD, PIK3CG, PIP4P1, PIP4P2, PISD, PITPNA, PITPNB, PITPNC1, PITPNM1, PITPNM2,
PITPNM3, PLA1A, PLCB1, PLCB2, PLCB3, PLCB4, PLCD1, PLCD3, PLCD4, PLCE1, PLCG1, PLCG2, PLCH1, PLCH2, PLCXD1, PLCXD2, PLCXD3, PLCZ1, PLEKHA8, PLSCR1, PLSCR2, PLSCR3, PLSCR4, PLSCR5, PLTP,
PREX1, PTDSS1, PTDSS2, PTEN, TPTE2

Set: PIP(16:0/18:1(11Z))
Link: http://www.hmdb.ca/metabolites/HMDB09924
